Organism: Gallus gallus
Source: Gene Ontology annotations
Aspect: molecular function
Evidence codes: IBA biological aspect of ancestor; IEA electronic annotation

Genes annotated directly (1):
- NUDT14 (nudix hydrolase 14): enables, IBA; IEA

GO term: UDP-sugar diphosphatase activity
Catalysis of the reaction: UDP-sugar + H2O = UMP + sugar 1-phosphate.
Identifier: GO:0008768
Parent terms: is a pyrophosphatase activity
